central gray of the pons, left
Homo sapiens, Harmonizome dataset Allen Brain Atlas Adult Human Brain Tissue Gene Expression Profiles

Set type: tissue
Association: gene-tissue associations by differential expression of gene across tissues
Measurement: gene expression by microarray

High expression (1246):
HLA-DQA1, HBD, NINJ1, C9orf78, TNFRSF13C, LAIR1, CYFIP1, CZIB, MT1H, ITGB7, OLFML3, PRY2, LAPTM5, RND2, CX3CR1, AKTIP, ZSWIM7, SUSD3, HPGDS, MT1L, TIPE2, P2RY13, OLIG3, TLR6, C3,
GABARAP, HLA-DRB1, SYNM, RGS18, HBA1, RNASET2, HLA-DPA1, IKZF1, HLA-DRB4, C1QA, HLA-DRB3, CPS1, TXNDC12, AKR7L, C2, TCEAL3, MT1G, IGSF6, IRF8, AIF1, P2RY12, ALOX5AP, WDR27, GPR34, FCGR1BP,
SIGLEC8, GNAI2, SPCS1, SELPLG, HILPDA, TYROBP, AKR7A3, ADORA3, PRMT2, PFDN5, ITGAM, ACY3, CYTL1, AOAH, ARHGDIB, APBB1IP, BLOC1S1, RGS10, LST1, GPX1, DBI, SAMSN1, CYTH4, LOC732272, TRAPPC3,
DHX57, INPP5D, LY86, OR2H2, NDUFB5, GFAP, MEA1, HBA2, PTAFR, TREM2, H3C7, RHOC, H3C4, FAM167A, CGNL1, CD81, FLNA, HLA-DRA, ENTPD1, NPM1P39, RNF180, NAPSB, NET1, SLC2A5, LPAR6,
TMEM54, PRDX1, LOC100131294, MT1F, HLA-DMA, LTC4S, HLA-H, MPV17, RASAL3, ETFA, BLNK, OR2T34, RHBDF2, BBOX1, SLC27A5, MSRB3, COXFA4L2, AMOT, PRSS36, HCLS1, TAF10, OTULINL, BTF3P11, TTTY13, CSF2RA,
GPX1P1, MT1E, BET1L, ACTA2, FABP5P3, CCR1, CD53, SIPA1, PSMD2, CAPS, PNOC, TSC22D4, FMO3, TGFB1, DGCR6, CYBB, MCAT, MT1X, CSF1R, H2AC7, CLNS1A, TLR10, MS4A6A, MS4A4A, H2BC11,
CD84, VBP1, DHRS9, TRMT112P6, OR51A7, PIGY, DTNA, DEGS1, A2M, RASSF9, PON3, TNS3, RPS14, AIDA, PLOD1, AKR7A2, KRTAP19-2, SCARA3, CWC15, GMFG, WDFY1, TLR1, CSTB, NLRC4, SURF1,
TLR4, STON1, MT1B, MAGED2, ANKRD35, SLC3A2, HLA-E, LYL1, TLR7, LHFPL2, NDUFS6, SYK, PTPMT1, CD33, FHIP2B, TMED1, LOC729859, CD74, IL27, H2AC11, CAPG, IL17D, NCF1C, ZEB1, SPPL2C,
HBB, HPR, RAB13, IL37, FADS2, PSME1, HLA-B, DGCR6L, PMP2, HACD4, LCN12, HLA-DMB, OTP, ITIH6, WDR83OS, UBA7, CCR5, LILRA1, HSD17B8, CH25H, MYOF, PLD4, ST6GAL1, CRYL1, ANTXR1,
AADACL3, KANSL1-AS1, RUNX1, CNPY3, MRC2, ARHGAP42, TICAM2, OR8U9, UFC1, SAR1A, SOWAHD, WDFY4, TOMM6, RBM12B-AS1, FABP5, SLC25A39, UGT1A9, LILRB4, S100A16, CTSS, CDK2AP1, SELENOM, HADHA, SORD, HINT3,
FCGR1A, ADAP2, HAMP, LAMTOR4, SLC15A3, PRDX6, ADH1C, PSMD10, EEF1AKMT1, DBH, TSPAN3, EFHB, IRF5, EBI3, LAT2, SLC6A4, NANOS1, CFAP126, GRHPR, DNAJC15, TMEM134, SLC39A6, COPZ2, WWTR1, AK3,
SNU13, ACSM5, GMPR, ILK, CD99, LILRB1, PAIP1, TAGAP, MMAB, LAMA4, THBS4, FDPS, C4A, EFEMP2, MT1A, CREB3, ACAA1, PYCR1, RAB3IL1, ADIRF, LOC100130331, DCAF12L2, TAPBPL, STAB1, PCCB,
RFX4, MPEG1, GYG2, RNASE6, ZNF853, SSR4, DHRSX, APOC2, RPS27L, HINT2, H1-1, SRI, PCYT1A, LOC642441, DMAC2L, FAM3B, PDPN, ST13P1, LIPN, KCNJ5, YKT6, S100A11, SERP1, RBX1, NAGK,
CATSPER4, LGALS9C, SOCS4, SPACA3, RP2, STARD7, GSDME, OR13H1, YIPF6, TFG, GPR17, UXT, PTPRC, SUMF2, LPCAT2, VSIG2, PEBP4, SPARC, LRRC23, GAMT, C1orf94, RAB5A, PADI4, CCDC163, MRPL40,
OR1E2, COPS6, ELFN2, ZFP36L1, CEBPA, CEACAM4, KCNQ1, SCN4A, RPS13, BPGM, RPL28, RPL35, IFITM2, OMD, DIRC1, RGS1, HTR3C, PLCG2, H2BC3, H2AC19, NLRP4, IL10RB, RHOG, NR1H2, HCST,
RASSF10, APLNR, TRIM40, NDRG2, TPT1P9, PHEX, SELENOF, NHLH1, GAL3ST4, NDUFB7, GTF2IP1, LOC388955, TIMMDC1, CYP3A43, TCEAL6, PTPN6, CLEC17A, NDUFA11, FZD2, TGIF2, PTRHD1, C8orf33, DRD5, OGFRL1, GIMAP7,
NHLH2, SH2B3, OR6K2, LTBR, TRIM22, PLCD3, CDC73, SERPING1, PLAAT5, ITPRIPL2, PENK, YAP1, CST3, SBDS, AHCYL1, SEC11A, APOBEC3G, HLA-DQA2, FBXW4, TLE6, MOB1A, C1QB, MT1M, HAVCR2, FIS1,
TUBA1A, SSPN, SIGLEC10, TMEM219, SLC14A1, GDF1, LYPLAL1, GTF2A2, PYROXD2, HAP1, FIBIN, FYB1, SERPINA1, CYBA, TPH2, RIBC1, H2BC13, PEX10, STOM, DHX34, SERINC1, SLC25A28, CPAMD8, CXCL16, SDHAF2,
PMVK, GLTPD2, CTXN2, CDH8, TIMM10B, MASP1, OARD1, NDUFA13, CNPY2, PSMB6, OLR1, RPSAP15, SLC7A7, GIMAP5, PBX3, PPIL3, C11ORF48, AQP4, PEX12, MRPL20, CYP51A1, ABCC4, EIF3I, HIGD2A, PEX19,
MT2A, CT55, HYAL2, C1QC, EZR, MS4A7, MYL9, PAAF1, SWSAP1, PSMB1, C1orf122, PEX2, SPNS3, VARS1, RPS6, TFEC, SLC17A8, FAHD2B, MYO1F, LOC646050, PTTG1IP, GET1, ANP32BP1, GIMAP8, HLA-C,
RBM17, CP, GIMAP2, EEF1A1P24, PSMB8, FLT3LG, ZFPL1, FDFT1, METRN, IRX4, IL18, HK2, GSTM1, PSMB10, NLRP1, KRT32, DRC9, ADH5, KEAP1, ARHGAP15, ADCYAP1R1, SOX9-AS1, PLAAT4, RPSAP9, RNF114,
DNAJC3, STAT5A, ADAM28, CHCHD5, APLN, SLC22A13, PITHD1, H2BC21, NXPH2, S100A13, TCP1, MS4A6E, CHIA, COX6A1, TYW3, SPATA31J1, C18orf32, BCKDHA, CTTNBP2NL, EEF1A1P12, MAN1B1, HTATSF1, NCF1, FTSJ3, ACTL8,
SBSPON, PXDC1, CCDC50, PSME3IP1, ID3, CFHR3, OR4N2, CPS1-IT1, SCD, PAICS, PPCS, PLPP4, DOCK8, TSEN34, NOTUM, NME4, NUPR1, HSPB8, CD44, NLRP11, MRPL51, PTGR1, BAALC-AS2, KLHL6, PRXL2A,
CLEC9A, FCRL2, EGLN1, IFI30, IL13RA1, CGB5, GAFA1, ENO1, KLRC3, TRAF3IP2, EMG1, DCN, PCSK1N, CKLF, PDLIM4, IGSF10, BCAS2, HVCN1, EBF3, SPG21, RGS19, RAB9BP1, HPSE2, HADHB, PALD1,
CLEC2D, CA5A, NOMO1, NDST4, CRIP1, POTEM, CD48, C11orf71, CYP4F12, PRPSAP1, DEFB128, EPB42, CD68, THUMPD3, VAMP5, AHNAK, TRIM34, SGTA, CERS1, RARRES2, CD302, ZNF483, CREG1, LOC391334, S100B,
KCTD12, H4C9, APLP1, PSTPIP1, ERBIN, PRDM5, MSR1, TM4SF1, RRAS, MRFAP1L1, LGALS9, LIMK2, FAIM, ESD, NIBAN2, SMIM20, ACYP1, NMB, TNFRSF1A, PPP1R42, DNAAF19, MAB21L2, RWDD2A, ODC1, CLEC14A,
IL6ST, H2BC9, MOCS1, MFAP4, NADK2, EVI2B, NCR2, CPED1, DERL2, PYCR2, LOC148430, H3C2, MATN2, HLA-DOA, H2BC7, SUGT1, BMP2K, ADAM7, ASAH1, RAB32, LOC100130746, HCK, CPA4, SNHG5, TRAF3IP3,
CYTIP, DLEC1, CFAP300, ITGAL, VAV1, FLJ44635, IGFBP7, COLEC12, SLCO2B1, H3C10, HTR2C, TRMO, H2BC26, CASC2, CSRP1, OR5B21, RNASE1, CCDC32, BCAR3, SNTB1, CLEC4A, RPSAP52, MXI1, CCL5, FBXO2,
ENTREP1, H2AC15, SWI5, FAM181B, TMEM220, POGLUT3, ANKRD22, RPE65, CRABP1, CITED4, PAMR1, ULK4P3, PARVG, SDSL, H2AC17, CYREN, AURKAIP1, RETNLB, DIRAS3, SDS, PIK3CG, CERCAM, PRKX, OR2AT4, TMEM119,
PLEK, GPR143, EMC7, VRK3, FGL1, SEPTIN2, SLC6A9, ENG, LEPROT, DEFB121, AEBP1, CLIC1, SRY, PHGDH, CCDC91, PIGX, ZNF358, AHSA2P, CIROZ, MIR9-1HG, RASL12, H2BC6, GRN, ASIP, BAIAP3,
EIF3F, THBS1, DAZAP2, DCAKD, MRPL45P2, ADGRF2P, ROPN1, LOC729680, WSB1, TLR5, CHST6, FLJ16124, CUBN, CLEC7A, GORAB, CETN2, MSRB2, SERPINB6, FEV, PLEKHB1, GAB4, SNRPE, TRIM64EP, VSTM2B, MORN5,
RNF19A, DNAI4, WASF2, H2AB2, RABL3, SERPINI2, MFRP, GNPTG, SLC25A48, EIF3J-DT, CFD, GCH1, GGT5, EME2, PELO, MLC1, DIS3L, H4C16, MILR1, PRDX5, SBDSP1, NOL7, ITGB5, RPS19, IFITM4P,
ST6GALNAC2, SAMD8, HHATL, GAN, SUGCT, DHRS7, FPR1, PPID, VOPP1, SEC11C, CD163, ITGB8, PHLDA3, SLC71A1, RHOA, SFRP4, PNRC1, NDNF, SKIL, C12orf57, MNDA, SLC35A5, HEPH, COMMD1, ECRG4,
CALD1, PEMT, BCL7C, DDX42, DBX2, TMEM176B, H2AC20, TSR2, H2BC14, SC5D, WDR49, SCP2, B4GALT7, PSD2, WFDC3, H2BC17, LRRC46, ARAP1, ITIH3, RHOQP3, BMP5, BTF3, SF3A2, DYNLRB2, PSENEN,
TMEM179B, IL3RA, TRIP6, SNORC, APCS, IFITM1, NAPSA, PINLYP, CHRM4, THBS2, DEFB123, LOC124685, CBR1, NDN, TRH, UBXN10, ITGB4, TCFL5, PRDX2, CLCA1, LMOD1, MRPS28, SPATS1, PIPOX, RPS27,
PRR23A, ST13P4, MRPL36, PSMD5, MAOB, P3H2, YES1, ARHGEF6, AKR1C3, ECSCR, HSP90B1, EPS8, KIR3DL1, H2AC12, FRZB, ATG3, TMEM222, SPX, TMEM74B, RPS29, HRAS, RNASE2CP, OLMALINC, CABCOCO1, PEX39,
DPM2, AMACR, ALAD, C14orf119, SRSF9, LIG3, RAB31, C10orf105, ATP6V0E1, IL17RA, ZNF713, MRPL23, TAGLN, BHLHE41, PHYHD1, GADD45GIP1, SASH3, CD83, CDC26, CPLANE2, MN1, PLGRKT, RRAGA, COPE, SMOC1,
MGC16275, RAMP2, RPS20, SOX10, UCP2, PMCH, TNC, CHST9, RAC1, GALNT10, HNMT, STON2, GUCY2GP, CRADD, HOXD11, B2M, AP5M1, CD109, ZNF569, SRP9, MXRA8, MRFAP1, ASIC3, IL1B, LIX1L,
FBXL13, LOC729973, LAPTM4B, LOC100129455, LOC727803, CYSLTR1, ACADM, TRAPPC12, LRIG3, SHH, DEF6, ITPKB, ID4, VEGFB, IKZF5, PNPLA4, EIF2AK1, CFAP43, NTAQ1, FBXO7, KCNE3, CPQ, BPNT2, PLAT, C22orf42,
VILL, ACAA2, ZNF474, ZNF646, S100A4, GHDC, RTF2, TGIF1, ICAM2, PADI6, MYL3, WEE1, CRIPTO3, TTTY3B, PLXNB1, CAPSL, SDF2, H2AC13, GRAMD2B, APIP, PGGHG, KRT38, TTR, PCED1B, CRAT,
ANG, TGIF2LY, DAD1, RAP1A, OR8G2P, ATOX1, B3GNT1, CD320, FDX1, CCDC90B, PBLD, PJA2, NAGS, CD19, SLC12A4, CA2, HTR1B, RCBTB2, MROH7, CEACAM21, FAM167A-AS1, TEX264, ATP8B3, AKAP19, CFH,
TMEM252, OR8B3, SAT1, LOC100132977, SRGN, LINC02901, CMPK1, RPL23, TSGA10IP, SLC43A3, ARL2, GNA12, GPR31, FADS1, DMKN, RPS4Y1, GSTM2P1, FGF14-AS2, FAAH, DCLK2, DMPK, IGSF1, ATRAID, LOC100507530, SLC22A17,
KLHL1, MYO3A, DISC1, PTGR2, LPXN, FAM89A, ITGB3, B3GNT8, STX7, DYNC2I2, TRAM1L1, PTS, COL6A2, FUCA1, SNHG32, ACAT1, SIGLEC14, FXYD1, APOBR, ERLIN2, CIAO2A, CNGA3, MUSTN1, KBTBD2, AKIRIN1,
IGDCC4, COL8A1, PIRT, BGLAP, DDR1, APPL2, ZNF22, CD200, SPOCK3, LOC729305, DPY30, ROMO1, DSE, PFKFB3, EMILIN1, MRPL57, CEBPG, FABP1, MTCH1, SLC26A11, LIN7B, PRRG4, TTC4, TJP2, CDK2AP2,
NEBL-AS1, PROKR1, CD82, DNLZ, NEBL, ANKFN1, SMAD5, FXYD5, FCGR2B, TMEM123, GPR183, NME9, TAGLN2, ADGRF3, TMEM170A, ANKIB1, GATM, MICOS13, ANPEP, DERA, APOM, OR6N2, SLC38A5, PFKFB4, TEKT4P2,
ZBTB11, ERAP2, TMX1, DENND5A, TMEM176A, CD9, IRX2-DT, FOXN2, DDAH2, PAX8, TSPAN2, LUM, PLEKHB2, UBL5, GSDMD, DPY19L2P3, PTPRA, LOC644762, KCNMB1, NDUFAF3, SRPX, TMEM147, ESPL1, MSMO1, EEF1A1,
PNMT, PPIB, NAA11, TUBA1C, EIF2B2, SNTA1, PCBD1, SLC1A7, MIR17HG, TPP1, SRARP, TCEAL9, SULT1C4, PSMB9, HLA-DPB1, LRP1, PABPC1L2B, LIX1, SLC25A33, DNAJA1, IFI16, DNAJC1, NEK7, CCS, GDPD2,
SCAMP2, PRM1, TERF2IP, PGM1, HIGD1B, CHMP4C, CTSH, HIPK3, IL36A, TMED7, RBP1, FOXI3, TPM2, PRKACG, BLOC1S6, PPP1R13L, SH2B2, ADRB2, MSI1, RAC2, IRX2, PCGF5, EMP3, ALX1, CDNF,
PCMTD1, FHL5, SPART-AS1, CCDC80, UNC119B, CMTM3, VN1R2, TAX1BP3, ZC2HC1C, LOC642929, PROX2, GUCA2B, RTL1, ARHGAP45, RNH1, NCOA4, FNDC9, ADCY7, F10, HEBP1, CISD3, CD93, SERPINE1, CRNDE, LACTB2,
SSUH2, CIMAP3, PPP1R2, YIF1A, RPS2P32, TLR3, SLC9A7, CHCHD4, WBP1, HCRTR2, LINC02381, CSDE1, ATP13A4, FCER1G, GOLGA7, NEK11, NSL1, SEC22C, ODAPH, CLEC3B, CTDP1

Low expression (363):
SEPTIN14, MSL3B, CPSF2, HAS3, C7orf57, ZNF135, KCNK4, PROSER1, SPMIP3, PIP5K1A, ZFYVE27, SETDB2, CLMB, CUL5, CD300LD-AS1, DDX19A, RSRC2, ZNF575, ZNF830, SUPV3L1, ZC3H8, MMP24, LOC100128416, EVPL, LOC283683,
TECPR2, EXOSC6, ISL1, ADAMTS2, SLC22A14, LIN54, DGKH, XAGE3, FBXO10, FAM222B, ZNF318, ZBED4, GHRLOS, CABP2, MLXIP, LY6S-AS1, OR1I1, BNIPL, TMEM105, TTC16, LOC401010, RABGAP1, CYP4F35P, EYA3, ZBTB6,
PRLH, CENPBD1P, OR2V2, ZNF155, FERRY3, LINC00852, ZSCAN23, TM9SF4, HPX, OR4C12, VAX2, TRMT1L, MOSMO, NOP56P2, KMT2D, ECD, MED25, SSU72L6, RCVRN, GCNA, FAM186B, SLC68A1, LOC730153, LOC100132261, PRSS30P,
RFPL3S, SOX1, TBC1D31, CTAGE1, FAM133B, PDCD11, TOP1P2, HNRNPCL1, BAHCC1, LRRC3, FETUB, CCAR1, ATG12, AMDHD2, NPBWR1, ZSCAN2, FKBPL, CEP162, CSNK1A1L, BZW2, PUS7, ZNF648, PNPLA7, AARD, CNNM4,
ANKRD26, BEND3, LOC100506282, NAIF1, PRG3, CHD8, POLD3, FLJ11292, SIX6, ENTREP3, AURKA, KRTAP1-4, TMEM253, TAF4, SH3BP5L, RETREG3, GPBAR1, AP1M2, IPPK, LINC01556, ZNF132, HYAL3, CEP290, DEFB1, ZNF398,
PROKR2, BEST3, ZNF721, NMUR1, JADE2, PRDM7, CAPN14, PYDC2, LOC100287590, TCP1P3, TCAP, ABCD1, SPRR3, CABIN1, CYSRT1, USF3, LOC400553, DNAJC17, PCNX3, DNAJC14, SYPL2, RBM15, REEP6, URGCP, RUFY2,
UBAP2L, ACTR3B, PRAC1, KRT8, WRAP53, CCNJ, ZNF598, LOC100132304, ISG20L2, LOC729603, OR7E5P, ZNF37BP, FAM90A12, KLHL33, LOC643387, BTNL2, SLURP1, MYNN, ERC2-IT1, RNF43, RNF113B, PSG3, GLMN, COX8C, STIM2,
ZNF587, PRKCZ, OSBPL7, AREL1, BAHD1, KIF4A, SIGLEC6, CHERP, RAB3GAP2, MAPK15, UCP3, VPS18, GNAZ, PPP6C, TBC1D22A-AS1, RRP7A, NEB, CEP126, SHANK2, DAZAP1, WDR70, FOXD4, XRRA1, KRTAP17-1, GIT2,
OMP, CHRNG, CARM1, ALDH8A1, PES1, TNRC6B, RIC1, P4HA3, NDUFAF7, CD209, LINC00552, DCP1A, SPINT1, ARMS2, SPC24, ZNF433, KRTAP12-1, DYNAP, LOC100128164, HMGB3P30, PPP3R2, FASTKD2, ZNF71, BNIP1, TAOK3,
CDCA8, SNX33, SELENOI, INCENP, TREX2, ASAP1-IT1, SLC46A2, ZRANB3, ATG16L1, ORC6, BRD2, BRD4, EME1, PCDHA3, ASPM, DAGLA, PLA2G2C, RPS6KB1, MYOM2, AMBRA1, RAB11FIP2, IGSF9B, FTH1P14, YIPF2, RAB39B,
PRR11, TNNT3, DBT, ZIM2, OIP5, HS3ST3B1, CEACAM20, OXNAD1, LRRC20, LOC100287015, GFOD1, MKI67, TARBP2, ANKRD23, CPSF1, SIM1, CCNP, ODF4, NUTM2E, AFG1L, GUCY2F, PPP1R10, KIRREL3-AS3, CIRSR, NANOG,
ZDHHC18, TRMT13, GALNT5, RARS2, DDX4, RPUSD1, DIS3L2, TAMM41, NRG2, MYO9A, ZBTB35, CDKN2C, PTPN1, NUDT9P1, SHANK3, GTF2H1, COX15, CTAGE15, TRIO, YWHAH-AS1, EIF4E1B, H3C6, POLR1B, ANK3, SPIC,
HYMAI, LOC338667, NMNAT1, SPATA31C1, EPB41L4A-AS2, MTMR14, CABLES2, ZNF605, PDS5A, WDR26, ILDR1, NOC2L, OTOP3, UPK3B, DDX6, ZXDC, MTHFR, HNF4A, NKPD1, CEACAM7, GAS2L1, TBC1D3P5, LARS2, HMGB1P16, GLYATL2,
KCTD13, SENP6, CEP68, KHSRP, TAF1D, GPR63, RHCG, LTO1, DDX10, B3GALT4, CYP1A2, OGA, SCNN1D, WNK2, SLAMF1, ZNF788P, PCNX2, SKIDA1, POP1, DOP1A, KLK5, LCE2C, PCDHAC1, SNRPC, SPACA5,
TMEM131, TG, SND1-IT1, MIX23, FBXO34, LRP12, TMTC3, C11orf86, PARS2, ADAM8, ANKRD49, RSPO1, MARCHF5
